# PMC6289210 F1

Organism: Homo sapiens
Source: Enrichr library PFOCR Pathways 2023
Set type: genes read from a pathway figure of a published paper
Resource: https://pfocr.wikipathways.org/

Genes (9):
BAX, CDH1, CDH2, DKK1, ELAVL1, FOXM1, IL6, NLRP3, SYK

Study: PMC6289210
